Organism: Bos taurus
Source: Gene Ontology annotations
Aspect: molecular function
Evidence codes: IBA biological aspect of ancestor; IEA electronic annotation; ISS sequence or structural similarity

Genes annotated directly (3):
- SLC13A5 (solute carrier family 13 member 5): enables, IBA; IEA
- SLC16A1 (solute carrier family 16 member 1): enables, ISS
- SLC13A2 (solute carrier family 13 member 2): enables, IEA

Further genes annotated to more specific terms (1):
SLC25A1

GO term: succinate transmembrane transporter activity
Enables the transfer of succinate, the dianion of ethane dicarboxylic acid, from one side of a membrane to the other.
Identifier: GO:0015141
Parent terms: is a C4-dicarboxylate transmembrane transporter activity
Child terms with annotated genes: citrate:succinate antiporter activity (1); succinate:proton symporter activity (1)
